Familial Lipoprotein Lipase Deficiency
Mus musculus, PathWhiz, Enrichment Map gene sets

Identifier: PW000506
Note: members projected from human orthologs

Genes (11):
Agpat1, Akr1b1, Plpp2, Gpam, Gpd1, Lipc, Aldh3a1, Gpd2, Glyctk, Plpp1, Lpl
